Organism: Arabidopsis thaliana
Source: Plant Cistrome DAP-seq (O'Malley et al. 2016) (part 1 of 2)
Assay: DAP-seq on PCR-amplified, unmethylated leaf genomic DNA
Peaks: 14953
Target rule: peak summit from 1,000 bp upstream to 200 bp downstream of the gene start

Genes with a peak near their start (5008):
3xHMG-box2, 4CL8, 5-FCL, A/N-InvC, AAC1, AAE17, AAK6, AAO3, AAP6, AAP8, AAR3, AATP1, ABCA3, ABCB11, ABCB19, ABCB28, ABCC1, ABCC15, ABCC2, ABCD1, ABCE3, ABCG16, ABCG2, ABCG20, ABCG3,
ABCG30, ABCG34, ABCG42, ABCI14, ABCI8, ABF1, ABF2, ABF4, ABI2, ABO5, ACA8, ACBP6, ACD32.1, ACD5, ACHT2, ACHT5, ACI1, ACO1, ACP3, ACR1, ACR4, ACR5, ACR9, ACS, ACT1,
ACT4, ACX1, ACX4, ADF7, ADL6, ADNT1, ADS2, ADSS, ADT4, AFO, AFP2, AFP3, AGAL1, AGD2, AGD5, AGD8, AGL105, AGL18, AGL20, AGL21, AGL33, AGL38, AGL43, AGL44, AGL53,
AGL54, AGL6, AGL61, AGL62, AGL66, AGL80, AGL81, AGL93, AGL94, AGP16, AGP22, AGP25, AGP30, AGP31, AGP7, AGP9, AGT3, AHL19, AHP2, AIB, AIF1, AIL7, AILP1, AK-HSDH II, AL2,
AL4, ALA1, ALD1, ALDH10A9, ALDH12A1, ALDH3F1, ALDH3H1, ALDH6B2, ALF5, ALN, ALP, ALPHA DOX2, ALPHA-SNAP1, ALY1, AMSH1, AMT2, ANAC026, ANNAT4, AO4, AOP1, AOP3, AOR, AP1, APC11, APC6,
APG10, APK2A, APL, APP1, APRL4, APRL6, APRR2, APS4, APT2, ARA-2, ARAB-1, ARD1, ARF13, ARF17, ARFB1B, ARI1, ARI10, ARI15, ARI5, ARI7, ARI9, ARLA1D, ARO1, ARO4, ARP8,
ARP9, ArRABA1h, ARV2, ASAT1, ASG1, ASG8, ASIL1, ASL1, ASL15, ASL9, AST56, ASY1, AT1G01073, AT1G01390, AT1G01400, AT1G01471, AT1G01830, AT1G02030, AT1G02210, AT1G02260, AT1G02290, AT1G02300, AT1G02420, AT1G02540, AT1G02550,
AT1G02575, AT1G02600, AT1G02710, AT1G02760, AT1G02830, AT1G02952, AT1G03230, AT1G03370, AT1G03640, AT1G03710, AT1G03760, AT1G03920, AT1G04000, AT1G04150, AT1G04230, AT1G04360, AT1G04420, AT1G04430, AT1G04570, AT1G04660, AT1G04700, AT1G04770, AT1G04790, AT1G04830, AT1G05060,
AT1G05250, AT1G05291, AT1G05330, AT1G05340, AT1G05550, AT1G05577, AT1G06100, AT1G06149, AT1G06210, AT1G06320, AT1G06340, AT1G06470, AT1G06480, AT1G06510, AT1G06515, AT1G06580, AT1G06700, AT1G06860, AT1G06890, AT1G06990, AT1G07040, AT1G07050, AT1G07135, AT1G07190, AT1G07210,
AT1G07400, AT1G07440, AT1G07680, AT1G07700, AT1G08032, AT1G08035, AT1G08592, AT1G08800, AT1G08910, AT1G09010, AT1G09195, AT1G09200, AT1G09245, AT1G09550, AT1G09680, AT1G09920, AT1G10000, AT1G10090, AT1G10140, AT1G10280, AT1G10350, AT1G10590, AT1G10660, AT1G10682, AT1G10690,
AT1G10745, AT1G10747, AT1G10820, AT1G11145, AT1G11160, AT1G11170, AT1G11210, AT1G11220, AT1G11320, AT1G11360, AT1G11362, AT1G11620, AT1G11660, AT1G11925, AT1G11940, AT1G11950, AT1G11990, AT1G12000, AT1G12030, AT1G12080, AT1G12170, AT1G12180, AT1G12310, AT1G12320, AT1G12450,
AT1G12660, AT1G12663, AT1G12672, AT1G12760, AT1G12790, AT1G12800, AT1G12805, AT1G12938, AT1G13130, AT1G13160, AT1G13190, AT1G13360, AT1G13390, AT1G13609, AT1G13670, AT1G13720, AT1G13755, AT1G13930, AT1G14260, AT1G14315, AT1G14390, AT1G14460, AT1G14470, AT1G14570, AT1G14600,
AT1G14686, AT1G14688, AT1G14710, AT1G14890, AT1G14940, AT1G15015, AT1G15060, AT1G15125, AT1G15330, AT1G15590, AT1G15640, AT1G15757, AT1G15770, AT1G15890, AT1G16515, AT1G16840, AT1G16940, AT1G16960, AT1G17080, AT1G17200, AT1G17310, AT1G17330, AT1G17410, AT1G17450, AT1G17500,
AT1G17540, AT1G17545, AT1G17665, AT1G17940, AT1G18130, AT1G18265, AT1G18810, AT1G18950, AT1G19160, AT1G19170, AT1G19200, AT1G19320, AT1G19370, AT1G19400, AT1G19530, AT1G19620, AT1G19740, AT1G19900, AT1G19960, AT1G19990, AT1G20030, AT1G20070, AT1G20240, AT1G20250, AT1G20470,
AT1G20490, AT1G20530, AT1G20640, AT1G20690, AT1G20691, AT1G20750, AT1G20790, AT1G20795, AT1G20910, AT1G20940, AT1G21010, AT1G21090, AT1G21281, AT1G21420, AT1G21530, AT1G21670, AT1G21680, AT1G21695, AT1G21810, AT1G21830, AT1G21835, AT1G22010, AT1G22140, AT1G22180, AT1G22200,
AT1G22250, AT1G22520, AT1G22570, AT1G22670, AT1G22767, AT1G22890, AT1G23037, AT1G23140, AT1G23160, AT1G23170, AT1G23205, AT1G23510, AT1G23640, AT1G23710, AT1G23724, AT1G23750, AT1G24160, AT1G24210, AT1G24220, AT1G24250, AT1G24405, AT1G24420, AT1G24575, AT1G24580, AT1G25240,
AT1G25422, AT1G25472, AT1G26090, AT1G26130, AT1G26180, AT1G26290, AT1G26370, AT1G26380, AT1G26410, AT1G26450, AT1G26590, AT1G26610, AT1G26620, AT1G26762, AT1G26797, AT1G26916, AT1G26920, AT1G27020, AT1G27040, AT1G27220, AT1G27240, AT1G27260, AT1G27270, AT1G27470, AT1G27480,
AT1G27530, AT1G27640, AT1G27820, AT1G28060, AT1G28100, AT1G28140, AT1G28190, AT1G28240, AT1G28280, AT1G28305, AT1G28306, AT1G28610, AT1G29010, AT1G29025, AT1G29070, AT1G29090, AT1G29110, AT1G29180, AT1G29357, AT1G29580, AT1G29660, AT1G29730, AT1G29980, AT1G30070, AT1G30090,
AT1G30190, AT1G30240, AT1G30250, AT1G30280, AT1G30290, AT1G30350, AT1G30473, AT1G30710, AT1G30740, AT1G30800, AT1G30920, AT1G31040, AT1G31050, AT1G31090, AT1G31110, AT1G31250, AT1G31270, AT1G31319, AT1G31370, AT1G31440, AT1G31500, AT1G31510, AT1G31530, AT1G31670, AT1G31690,
AT1G31710, AT1G31772, AT1G31835, AT1G31850, AT1G31950, AT1G31990, AT1G32020, AT1G32030, AT1G32090, AT1G32190, AT1G32420, AT1G32520, AT1G32600, AT1G32650, AT1G32660, AT1G32860, AT1G33170, AT1G33320, AT1G33670, AT1G33710, AT1G33760, AT1G33770, AT1G33880, AT1G33940, AT1G33970,
AT1G34041, AT1G34047, AT1G34070, AT1G34220, AT1G34340, AT1G34360, AT1G34844, AT1G35035, AT1G35040, AT1G35150, AT1G35340, AT1G35410, AT1G35510, AT1G35617, AT1G35830, AT1G36060, AT1G36350, AT1G36510, AT1G36675, AT1G36940, AT1G37162, AT1G42525, AT1G42960, AT1G42980, AT1G43330,
AT1G43690, AT1G43770, AT1G44050, AT1G44080, AT1G44094, AT1G44130, AT1G44180, AT1G44191, AT1G44608, AT1G44835, AT1G44890, AT1G44940, AT1G45160, AT1G45165, AT1G45207, AT1G45229, AT1G45242, AT1G45244, AT1G45545, AT1G45688, AT1G46336, AT1G46554, AT1G46840, AT1G47317, AT1G47400,
AT1G47410, AT1G47470, AT1G47495, AT1G47540, AT1G47610, AT1G47730, AT1G47786, AT1G47810, AT1G47830, AT1G47940, AT1G48070, AT1G48080, AT1G48090, AT1G48100, AT1G48195, AT1G48330, AT1G48490, AT1G48510, AT1G48530, AT1G48540, AT1G48560, AT1G48745, AT1G48820, AT1G49180, AT1G49210,
AT1G49220, AT1G49230, AT1G49330, AT1G49460, AT1G49560, AT1G49570, AT1G49580, AT1G49900, AT1G50000, AT1G50040, AT1G50050, AT1G50060, AT1G50220, AT1G50410, AT1G50620, AT1G50660, AT1G50790, AT1G50880, AT1G50920, AT1G50950, AT1G50970, AT1G50980, AT1G51090, AT1G51230, AT1G51250,
AT1G51320, AT1G51350, AT1G51355, AT1G51610, AT1G51790, AT1G51900, AT1G51910, AT1G51930, AT1G52050, AT1G52140, AT1G52191, AT1G52200, AT1G52342, AT1G52343, AT1G52347, AT1G52360, AT1G52370, AT1G52470, AT1G52490, AT1G52615, AT1G52618, AT1G52650, AT1G52710, AT1G52720, AT1G52750,
AT1G52790, AT1G52800, AT1G52857, AT1G52860, AT1G52870, AT1G52950, AT1G53010, AT1G53039, AT1G53050, AT1G53100, AT1G53110, AT1G53163, AT1G53180, AT1G53200, AT1G53210, AT1G53233, AT1G53250, AT1G53282, AT1G53400, AT1G53420, AT1G53450, AT1G53460, AT1G53635, AT1G53710, AT1G54095,
AT1G54217, AT1G54280, AT1G54410, AT1G54420, AT1G54520, AT1G54640, AT1G54700, AT1G54740, AT1G54775, AT1G54920, AT1G55000, AT1G55200, AT1G55207, AT1G55260, AT1G55525, AT1G55530, AT1G55690, AT1G55760, AT1G55950, AT1G56030, AT1G56300, AT1G56380, AT1G56385, AT1G56400, AT1G56418,
AT1G56610, AT1G56612, AT1G57613, AT1G57700, AT1G57710, AT1G57720, AT1G57760, AT1G57777, AT1G57780, AT1G57790, AT1G57980, AT1G58050, AT1G58055, AT1G58060, AT1G58070, AT1G58390, AT1G59790, AT1G59833, AT1G59835, AT1G60000, AT1G60060, AT1G60340, AT1G60505, AT1G60590, AT1G60680,
AT1G60820, AT1G60830, AT1G60890, AT1G60900, AT1G61060, AT1G61065, AT1G61095, AT1G61097, AT1G61105, AT1G61160, AT1G61165, AT1G61260, AT1G61350, AT1G61660, AT1G61670, AT1G61750, AT1G61795, AT1G61990, AT1G62070, AT1G62240, AT1G62270, AT1G62305, AT1G62310, AT1G62480, AT1G62490,
AT1G62500, AT1G62770, AT1G62863, AT1G62880, AT1G62950, AT1G63105, AT1G63480, AT1G63560, AT1G63660, AT1G63720, AT1G63740, AT1G63810, AT1G63880, AT1G63950, AT1G63960, AT1G64100, AT1G64150, AT1G64355, AT1G64385, AT1G64420, AT1G64430, AT1G64470, AT1G64710, AT1G64820, AT1G64850,
AT1G64890, AT1G65090, AT1G65200, AT1G65280, AT1G65295, AT1G65352, AT1G65481, AT1G65483, AT1G65550, AT1G65690, AT1G65907, AT1G66060, AT1G66173, AT1G66235, AT1G66300, AT1G66310, AT1G66320, AT1G66460, AT1G66720, AT1G66830, AT1G66870, AT1G67325, AT1G67330, AT1G67390, AT1G67450,
AT1G67455, AT1G67460, AT1G67470, AT1G67510, AT1G67590, AT1G67760, AT1G68260, AT1G68330, AT1G68390, AT1G68430, AT1G68490, AT1G68500, AT1G68552, AT1G68568, AT1G68700, AT1G68730, AT1G68820, AT1G68920, AT1G68935, AT1G68970, AT1G68980, AT1G69090, AT1G69100, AT1G69130, AT1G69250,
AT1G69360, AT1G69510, AT1G69572, AT1G69587, AT1G69610, AT1G69650, AT1G69818, AT1G69825, AT1G69828, AT1G70020, AT1G70150, AT1G70200, AT1G70390, AT1G70430, AT1G70500, AT1G70630, AT1G70640, AT1G70650, AT1G70770, AT1G70780, AT1G70782, AT1G70810, AT1G70820, AT1G70880, AT1G70944,
AT1G71000, AT1G71140, AT1G71360, AT1G71450, AT1G71460, AT1G71480, AT1G71810, AT1G71910, AT1G71980, AT1G72010, AT1G72080, AT1G72090, AT1G72130, AT1G72270, AT1G72790, AT1G72840, AT1G72852, AT1G72855, AT1G73180, AT1G73200, AT1G73210, AT1G73390, AT1G73400, AT1G73550, AT1G73610,
AT1G73630, AT1G73940, AT1G74150, AT1G74440, AT1G74490, AT1G74830, AT1G74840, AT1G74929, AT1G75090, AT1G75140, AT1G75150, AT1G75160, AT1G75180, AT1G75190, AT1G75335, AT1G75370, AT1G75510, AT1G75530, AT1G75560, AT1G75570, AT1G75640, AT1G75650, AT1G75670, AT1G75710, AT1G75760,
AT1G75800, AT1G75810, AT1G75880, AT1G75960, AT1G76140, AT1G76210, AT1G76270, AT1G76350, AT1G76360, AT1G76400, AT1G76405, AT1G76480, AT1G76510, AT1G76590, AT1G76640, AT1G76670, AT1G76780, AT1G76954, AT1G76955, AT1G77020, AT1G77145, AT1G77220, AT1G77525, AT1G77530, AT1G77600,
AT1G77660, AT1G77700, AT1G77880, AT1G77910, AT1G77930, AT1G78010, AT1G78460, AT1G78500, AT1G78730, AT1G78760, AT1G78830, AT1G79150, AT1G79470, AT1G79520, AT1G79529, AT1G79620, AT1G79640, AT1G80000, AT1G80290, AT1G80400, AT1G80510, AT1G80570, AT1G80620, AT1G80850, AT1G80950,
AT1G80970, AT2G01023, AT2G01240, AT2G01250, AT2G01300, AT2G01330, AT2G01600, AT2G01610, AT2G01818, AT2G01820, AT2G01913, AT2G02400, AT2G02410, AT2G02490, AT2G02510, AT2G02515, AT2G02590, AT2G02610, AT2G02680, AT2G02690, AT2G02770, AT2G02880, AT2G02960, AT2G03010, AT2G03380,
AT2G03390, AT2G03410, AT2G03420, AT2G03460, AT2G03913, AT2G03930, AT2G04046, AT2G04090, AT2G04100, AT2G04115, AT2G04280, AT2G04360, AT2G04440, AT2G04500, AT2G04700, AT2G04750, AT2G04790, AT2G04850, AT2G04860, AT2G04870, AT2G04900, AT2G04910, AT2G04925, AT2G04930, AT2G05310,
AT2G05320, AT2G05330, AT2G05350, AT2G05500, AT2G05510, AT2G05642, AT2G05752, AT2G05786, AT2G05790, AT2G05830, AT2G06020, AT2G06090, AT2G07020, AT2G07200, AT2G09970, AT2G09990, AT2G10260, AT2G10602, AT2G11522, AT2G11851, AT2G11891, AT2G12190, AT2G12400, AT2G12405, AT2G12475,
AT2G12646, AT2G12900, AT2G12905, AT2G12935, AT2G13150, AT2G13510, AT2G13547, AT2G13690, AT2G13720, AT2G13840, AT2G13895, AT2G14290, AT2G14390, AT2G14710, AT2G14835, AT2G15029, AT2G15260, AT2G15340, AT2G15360, AT2G15440, AT2G15610, AT2G15670, AT2G15860, AT2G15930, AT2G15950,
AT2G15960, AT2G16005, AT2G16050, AT2G16190, AT2G16220, AT2G16360, AT2G16365, AT2G16490, AT2G16505, AT2G16620, AT2G17240, AT2G17280, AT2G17305, AT2G17360, AT2G17410, AT2G17442, AT2G17590, AT2G17710, AT2G17723, AT2G17785, AT2G17860, AT2G17880, AT2G18180, AT2G18190, AT2G18220,
AT2G18310, AT2G18320, AT2G18540, AT2G18590, AT2G18670, AT2G18840, AT2G18860, AT2G18969, AT2G19050, AT2G19146, AT2G19150, AT2G19260, AT2G19320, AT2G19410, AT2G19440, AT2G19582, AT2G19630, AT2G19730, AT2G19740, AT2G19780, AT2G19880, AT2G19980, AT2G20070, AT2G20330, AT2G20350,
AT2G20360, AT2G20595, AT2G20597, AT2G20670, AT2G20780, AT2G20784, AT2G20920, AT2G21010, AT2G21130, AT2G21195, AT2G21200, AT2G21210, AT2G21340, AT2G21430, AT2G21520, AT2G21530, AT2G21580, AT2G21690, AT2G21920, AT2G22030, AT2G22110, AT2G22120, AT2G22145, AT2G22400, AT2G22482,
AT2G22620, AT2G22650, AT2G22660, AT2G22720, AT2G22750, AT2G22890, AT2G22905, AT2G22930, AT2G22942, AT2G22955, AT2G23060, AT2G23067, AT2G23093, AT2G23142, AT2G23160, AT2G23321, AT2G23348, AT2G23390, AT2G23672, AT2G23690, AT2G23790, AT2G23900, AT2G23910, AT2G23945, AT2G24030,
AT2G24230, AT2G24240, AT2G24250, AT2G24340, AT2G24350, AT2G24440, AT2G24470, AT2G24480, AT2G24550, AT2G24580, AT2G24670, AT2G24700, AT2G24800, AT2G24810, AT2G24880, AT2G25185, AT2G25210, AT2G25310, AT2G25450, AT2G25482, AT2G25560, AT2G25730, AT2G25770, AT2G25890, AT2G25950,
AT2G25980, AT2G25990, AT2G26030, AT2G26100, AT2G26200, AT2G26270, AT2G26360, AT2G26370, AT2G26470, AT2G26600, AT2G26730, AT2G26800, AT2G26940, AT2G27180, AT2G27200, AT2G27240, AT2G27385, AT2G27430, AT2G27500, AT2G27660, AT2G27700, AT2G27710, AT2G27780, AT2G27930, AT2G27950,
AT2G28020, AT2G28040, AT2G28080, AT2G28220, AT2G28240, AT2G28510, AT2G28540, AT2G28590, AT2G28671, AT2G28680, AT2G28720, AT2G28770, AT2G28990, AT2G29060, AT2G29170, AT2G29180, AT2G29220, AT2G29260, AT2G29360, AT2G29620, AT2G29970, AT2G30020, AT2G30032, AT2G30050, AT2G30100,
AT2G30190, AT2G30220, AT2G30300, AT2G30310, AT2G30430, AT2G30450, AT2G30460, AT2G30615, AT2G30660, AT2G30720, AT2G30730, AT2G30942, AT2G30945, AT2G30985, AT2G31005, AT2G31010, AT2G31040, AT2G31140, AT2G31370, AT2G31432, AT2G31725, AT2G32030, AT2G32060, AT2G32110, AT2G32130,
AT2G32210, AT2G32280, AT2G32315, AT2G32320, AT2G32360, AT2G32470, AT2G32520, AT2G32750, AT2G32785, AT2G32788, AT2G32820, AT2G33160, AT2G33280, AT2G33300, AT2G33390, AT2G33510, AT2G33550, AT2G33620, AT2G33830, AT2G33850, AT2G34010, AT2G34030, AT2G34123, AT2G34140, AT2G34280,
AT2G34300, AT2G34700, AT2G34730, AT2G34740, AT2G34840, AT2G34890, AT2G34910, AT2G35155, AT2G35170, AT2G35250, AT2G35260, AT2G35345, AT2G35430, AT2G35733, AT2G35736, AT2G35738, AT2G36090, AT2G36110, AT2G36240, AT2G36320, AT2G36325, AT2G36410, AT2G36470, AT2G36500, AT2G36540,
AT2G36630, AT2G36695, AT2G36724, AT2G36730, AT2G36770, AT2G36950, AT2G36970, AT2G37050, AT2G37140, AT2G37200, AT2G37220, AT2G37470, AT2G37478, AT2G37480, AT2G37520, AT2G37530, AT2G37610, AT2G37890, AT2G37990, AT2G38000, AT2G38150, AT2G38180, AT2G38250, AT2G38330, AT2G38350,
AT2G38380, AT2G38390, AT2G38510, AT2G38660, AT2G38800, AT2G38900, AT2G39790, AT2G39860, AT2G39920, AT2G39980, AT2G40008, AT2G40081, AT2G40110, AT2G40113, AT2G40130, AT2G40240, AT2G40310, AT2G40350, AT2G40460, AT2G40480, AT2G40570, AT2G40660, AT2G40745, AT2G40980, AT2G41060,
AT2G41170, AT2G41190, AT2G41200, AT2G41250, AT2G41330, AT2G41415, AT2G41670, AT2G41770, AT2G41780, AT2G41910, AT2G41930, AT2G42040, AT2G42220, AT2G42340, AT2G42365, AT2G42460, AT2G42470, AT2G42640, AT2G42660, AT2G42710, AT2G42835, AT2G42900, AT2G42910, AT2G43320, AT2G43420,
AT2G43440, AT2G43445, AT2G43535, AT2G43540, AT2G43550, AT2G43590, AT2G43660, AT2G43670, AT2G43850, AT2G43860, AT2G44010, AT2G44020, AT2G44030, AT2G44140, AT2G44250, AT2G44290, AT2G44430, AT2G44660, AT2G44730, AT2G44770, AT2G44798, AT2G45020, AT2G45180, AT2G45360, AT2G45685,
AT2G45850, AT2G45910, AT2G45990, AT2G46060, AT2G46140, AT2G46192, AT2G46493, AT2G46540, AT2G46550, AT2G46572, AT2G46580, AT2G46620, AT2G46630, AT2G47090, AT2G47120, AT2G47280, AT2G47320, AT2G47440, AT2G47500, AT2G47550, AT2G47870, AT2G48075, AT3G01085, AT3G01160, AT3G01170,
AT3G01190, AT3G01202, AT3G01230, AT3G01240, AT3G01260, AT3G01270, AT3G01300, AT3G01311, AT3G01313, AT3G01316, AT3G01328, AT3G01360, AT3G01750, AT3G01850, AT3G01860, AT3G01960, AT3G02120, AT3G02250, AT3G02290, AT3G02460, AT3G02490, AT3G02610, AT3G02630, AT3G02840, AT3G03000,
AT3G03272, AT3G03400, AT3G03590, AT3G03776, AT3G03826, AT3G03852, AT3G03920, AT3G04010, AT3G04020, AT3G04440, AT3G04480, AT3G04485, AT3G04540, AT3G04545, AT3G04550, AT3G04640, AT3G04650, AT3G04732, AT3G04855, AT3G04860, AT3G05050, AT3G05130, AT3G05193, AT3G05220, AT3G05260,
AT3G05280, AT3G05327, AT3G05440, AT3G05470, AT3G05570, AT3G05600, AT3G05602, AT3G05640, AT3G05741, AT3G05746, AT3G05830, AT3G05858, AT3G05860, AT3G05910, AT3G05932, AT3G05937, AT3G05940, AT3G06000, AT3G06145, AT3G06150, AT3G06170, AT3G06240, AT3G06410, AT3G06480, AT3G06545,
AT3G06660, AT3G06665, AT3G06970, AT3G06980, AT3G07030, AT3G07320, AT3G07400, AT3G07460, AT3G07550, AT3G07640, AT3G07730, AT3G07760, AT3G07830, AT3G07840, AT3G07950, AT3G08020, AT3G08030, AT3G08520, AT3G08610, AT3G08620, AT3G08630, AT3G08780, AT3G08870, AT3G08880, AT3G09100,
AT3G09110, AT3G09160, AT3G09405, AT3G09470, AT3G09490, AT3G09510, AT3G09670, AT3G09760, AT3G09830, AT3G09850, AT3G09860, AT3G10030, AT3G10035, AT3G10116, AT3G10120, AT3G10185, AT3G10240, AT3G10310, AT3G10460, AT3G10770, AT3G10780, AT3G10970, AT3G10974, AT3G11130, AT3G11150,
AT3G11395, AT3G11460, AT3G11500, AT3G11505, AT3G11560, AT3G11590, AT3G11591, AT3G11690, AT3G11720, AT3G11780, AT3G11800, AT3G11825, AT3G11830, AT3G11850, AT3G11860, AT3G12020, AT3G12040, AT3G12290, AT3G12320, AT3G12410, AT3G12640, AT3G12710, AT3G12830, AT3G12840, AT3G12915,
AT3G12930, AT3G12965, AT3G13000, AT3G13120, AT3G13130, AT3G13140, AT3G13226, AT3G13228, AT3G13340, AT3G13410, AT3G13420, AT3G13433, AT3G13480, AT3G13580, AT3G13590, AT3G13820, AT3G14030, AT3G14170, AT3G14172, AT3G14240, AT3G14320, AT3G14452, AT3G14475, AT3G14480, AT3G14560,
AT3G14595, AT3G14750, AT3G14760, AT3G14820, AT3G14855, AT3G14960, AT3G15115, AT3G15220, AT3G15240, AT3G15251, AT3G15440, AT3G15450, AT3G15690, AT3G15720, AT3G15740, AT3G15750, AT3G15830, AT3G15920, AT3G15930, AT3G15960, AT3G16010, AT3G16020, AT3G16040, AT3G16180, AT3G16190,
AT3G16310, AT3G16432, AT3G16510, AT3G16560, AT3G16580, AT3G16712, AT3G16850, AT3G16940, AT3G17100, AT3G17120, AT3G17140, AT3G17150, AT3G17152, AT3G17225, AT3G17230, AT3G17261, AT3G17265, AT3G17550, AT3G17560, AT3G17580, AT3G17920, AT3G17998, AT3G18060, AT3G18150, AT3G18410,
AT3G18580, AT3G18700, AT3G18760, AT3G18773, AT3G18840, AT3G18900, AT3G18930, AT3G18950, AT3G19010, AT3G19030, AT3G19055, AT3G19274, AT3G19320, AT3G19330, AT3G19360, AT3G19430, AT3G19520, AT3G19540, AT3G19560, AT3G19620, AT3G19660, AT3G19663, AT3G19680, AT3G19740, AT3G19800,
AT3G20015, AT3G20030, AT3G20220, AT3G20240, AT3G20300, AT3G20362, AT3G20365, AT3G20450, AT3G20530, AT3G20590, AT3G20640, AT3G20760, AT3G21100, AT3G21140, AT3G21170, AT3G21330, AT3G21338, AT3G21351, AT3G21450, AT3G21470, AT3G21490, AT3G21650, AT3G21680, AT3G21690, AT3G21755,
AT3G21770, AT3G21805, AT3G21810, AT3G21910, AT3G21950, AT3G21970, AT3G22142, AT3G22150, AT3G22160, AT3G22210, AT3G22230, AT3G22260, AT3G22345, AT3G22421, AT3G22430, AT3G22490, AT3G22540, AT3G22710, AT3G22850, AT3G22910, AT3G22961, AT3G23060, AT3G23080, AT3G23145, AT3G23170,
AT3G23171, AT3G23260, AT3G23270, AT3G23540, AT3G23605, AT3G23620, AT3G23860, AT3G23910, AT3G23950, AT3G23970, AT3G24150, AT3G24332, AT3G24460, AT3G24510, AT3G24513, AT3G24535, AT3G24615, AT3G24700, AT3G24750, AT3G24790, AT3G24870, AT3G25120, AT3G25233, AT3G25240, AT3G25270,
AT3G25280, AT3G25290, AT3G25400, AT3G25410, AT3G25640, AT3G25716, AT3G25720, AT3G25750, AT3G25805, AT3G26000, AT3G26100, AT3G26360, AT3G26370, AT3G26510, AT3G26511, AT3G26590, AT3G26750, AT3G26782, AT3G26855, AT3G26880, AT3G26910, AT3G27090, AT3G27120, AT3G27180, AT3G27210,
AT3G27425, AT3G27680, AT3G27770, AT3G27800, AT3G27835, AT3G27870, AT3G27880, AT3G27906, AT3G27910, AT3G28020, AT3G28140, AT3G28260, AT3G28270, AT3G28310, AT3G28321, AT3G28370, AT3G28550, AT3G28570, AT3G28640, AT3G28660, AT3G28680, AT3G28690, AT3G28710, AT3G28715, AT3G28880,
AT3G28940, AT3G28960, AT3G28990, AT3G29000, AT3G29034, AT3G29152, AT3G29385, AT3G29635, AT3G30380, AT3G30390, AT3G30456, AT3G30778, AT3G30840, AT3G30845, AT3G31430, AT3G32905, AT3G42148, AT3G42150, AT3G42390, AT3G42770, AT3G42780, AT3G42800, AT3G42950, AT3G42970, AT3G43240,
AT3G43430, AT3G43431, AT3G43520, AT3G43670, AT3G43710, AT3G43722, AT3G43740, AT3G43750, AT3G43833, AT3G44140, AT3G44150, AT3G44190, AT3G44280, AT3G44330, AT3G44710, AT3G44850, AT3G44980, AT3G45040, AT3G45200, AT3G45210, AT3G45242, AT3G45243, AT3G45248, AT3G45275, AT3G45410,
AT3G45480, AT3G45500, AT3G45525, AT3G45540, AT3G45670, AT3G45673, AT3G45710, AT3G45760, AT3G46170, AT3G46260, AT3G46270, AT3G46390, AT3G46400, AT3G46470, AT3G46630, AT3G46666, AT3G46700, AT3G46890, AT3G46910, AT3G47010, AT3G47020, AT3G47080, AT3G47160, AT3G47210, AT3G47380,
AT3G47590, AT3G47680, AT3G47800, AT3G47850, AT3G47890, AT3G47910, AT3G47920, AT3G48185, AT3G48346, AT3G48490, AT3G48570, AT3G48640, AT3G48745, AT3G48800, AT3G48820, AT3G48830, AT3G48860, AT3G48970, AT3G49070, AT3G49150, AT3G49307, AT3G49510, AT3G49520, AT3G49540, AT3G49551,
AT3G49560, AT3G49610, AT3G49710, AT3G49770, AT3G49890, AT3G49980, AT3G50020, AT3G50040, AT3G50120, AT3G50123, AT3G50210, AT3G50420, AT3G50570, AT3G50580, AT3G50764, AT3G50840, AT3G50900, AT3G50940, AT3G51090, AT3G51230, AT3G51265, AT3G51320, AT3G51325, AT3G51400, AT3G51450,
AT3G51620, AT3G51700, AT3G51720, AT3G52120, AT3G52302, AT3G52480, AT3G52620, AT3G52630, AT3G52700, AT3G52710, AT3G52730, AT3G52790, AT3G52800, AT3G52860, AT3G52941, AT3G52950, AT3G53250, AT3G53550, AT3G53680, AT3G53930, AT3G53990, AT3G54040, AT3G54060, AT3G54290, AT3G54570,
AT3G54580, AT3G54680, AT3G54750, AT3G55020, AT3G55190, AT3G55410, AT3G55540, AT3G55573, AT3G55580, AT3G55640, AT3G55790, AT3G55795, AT3G55870, AT3G55890, AT3G56030, AT3G56050, AT3G56140, AT3G56320, AT3G56330, AT3G56390, AT3G56720, AT3G56770, AT3G56780, AT3G56880, AT3G56930,
AT3G57020, AT3G57072, AT3G57100, AT3G57120, AT3G57160, AT3G57310, AT3G57400, AT3G57440, AT3G57620, AT3G57750, AT3G57770, AT3G57980, AT3G58050, AT3G58080, AT3G58110, AT3G58250, AT3G58290, AT3G58300, AT3G58390, AT3G58430, AT3G58540, AT3G58560, AT3G58570, AT3G58580, AT3G58610,
AT3G58660, AT3G58676, AT3G58690, AT3G58730, AT3G58795, AT3G58880, AT3G58890, AT3G58960, AT3G59040, AT3G59110, AT3G59120, AT3G59170, AT3G59210, AT3G59340, AT3G59350, AT3G59480, AT3G59490, AT3G59500, AT3G59620, AT3G59660, AT3G59670, AT3G59750, AT3G59923, AT3G59940, AT3G60380,
AT3G60440, AT3G60647, AT3G60650, AT3G60680, AT3G60700, AT3G60750, AT3G60910, AT3G60961, AT3G61080, AT3G61180, AT3G61500, AT3G61571, AT3G61720, AT3G61770, AT3G61898, AT3G61900, AT3G61920, AT3G62010, AT3G62060, AT3G62070, AT3G62080, AT3G62160, AT3G62320, AT3G62350, AT3G62360,
AT3G62422, AT3G62499, AT3G62510, AT3G62540, AT3G62550, AT3G62560, AT3G62570, AT3G62710, AT3G62940, AT3G62950, AT3G63006, AT3G63220, AT3G63230, AT3G66654, AT4G00070, AT4G00124, AT4G00170, AT4G00238, AT4G00305, AT4G00390, AT4G00590, AT4G00600, AT4G00880, AT4G00893, AT4G00895,
AT4G01030, AT4G01090, AT4G01240, AT4G01516, AT4G01575, AT4G01670, AT4G01730, AT4G02030, AT4G02120, AT4G02200, AT4G02220, AT4G02630, AT4G02715, AT4G02733, AT4G02750, AT4G02910, AT4G03130, AT4G03140, AT4G03150, AT4G03292, AT4G03295, AT4G03298, AT4G03410, AT4G03565, AT4G03600,
AT4G03610, AT4G03620, AT4G03728, AT4G03740, AT4G04190, AT4G04460, AT4G04580, AT4G04745, AT4G04750, AT4G04775, AT4G05060, AT4G05070, AT4G05071, AT4G05091, AT4G05150, AT4G05170, AT4G05220, AT4G05230, AT4G05380, AT4G05460, AT4G07675, AT4G08028, AT4G08035, AT4G08190, AT4G08263,
AT4G08310, AT4G08395, AT4G08400, AT4G08460, AT4G08530, AT4G08850, AT4G08874, AT4G08875, AT4G09012, AT4G09090, AT4G09110, AT4G09120, AT4G09462, AT4G10080, AT4G10130, AT4G10140, AT4G10150, AT4G10160, AT4G10200, AT4G10210, AT4G10290, AT4G10360, AT4G10500, AT4G10600, AT4G10620,
AT4G10660, AT4G10695, AT4G10730, AT4G10790, AT4G10810, AT4G10815, AT4G10820, AT4G10870, AT4G10890, AT4G11000, AT4G11030, AT4G11040, AT4G11190, AT4G11210, AT4G11270, AT4G11350, AT4G11580, AT4G11590, AT4G11655, AT4G11730, AT4G11750, AT4G11770, AT4G11900, AT4G11910, AT4G11911,
AT4G11930, AT4G11970, AT4G11985, AT4G12070, AT4G12100, AT4G12140, AT4G12290, AT4G12334, AT4G12370, AT4G12382, AT4G12405, AT4G12540, AT4G12600, AT4G12750, AT4G12760, AT4G12825, AT4G12900, AT4G12930, AT4G12940, AT4G12980, AT4G12990, AT4G13000, AT4G13010, AT4G13030, AT4G13040,
AT4G13060, AT4G13100, AT4G13180, AT4G13265, AT4G13270, AT4G13360, AT4G13370, AT4G13400, AT4G13490, AT4G13505, AT4G13580, AT4G13600, AT4G13690, AT4G13780, AT4G13790, AT4G13840, AT4G13968, AT4G14020, AT4G14103, AT4G14160, AT4G14170, AT4G14200, AT4G14230, AT4G14251, AT4G14260,
AT4G14270, AT4G14305, AT4G14720, AT4G14780, AT4G14810, AT4G14815, AT4G14820, AT4G15050, AT4G15060, AT4G15080, AT4G15420, AT4G15450, AT4G15460, AT4G15520, AT4G15545, AT4G15610, AT4G15640, AT4G15650, AT4G15660, AT4G15700, AT4G15720, AT4G15740, AT4G15775, AT4G15990, AT4G16000

Regulon: AT4G01280 binding targets
Family: MYBrelated
Product: Homeodomain-like superfamily protein
GEO sample: GSM1925513
